Organism: Mus musculus
Source: miEAA, GO Annotations indirect mature

microRNAs (3):
- mmu-miR-450b-5p
- mmu-miR-1931
- mmu-miR-129-5p

microRNA set: H zone (GO:0031673)
